# endoplasmic reticulum

Organism: Homo sapiens
Source: Harmonizome dataset COMPARTMENTS Text-mining Protein Localization Evidence Scores
Set type: cellular component
Association: protein-cellular component associations from automated text-mining of biomedical literature
Measurement: association by text-mining

The irregular network of unit membranes, visible only by electron microscopy, that occurs in the cytoplasm of many eukaryotic cells. The membranes form a complex meshwork of tubular channels, which are often expanded into slitlike cavities called cisternae. The ER takes two forms, rough (or granular), with ribosomes adhering to the outer surface, and smooth (with no ribosomes attached). (Gene Ontology, GO_0005783)

Genes (1652):
DNAH8, PLN, RYR1, XBP1, CALR, DDIT3, CANX, ERN1, EIF2AK3, ATF6, CASQ2, CASQ1, ATP2A2, HSP90B1, P4HB, ATF4, RYR2, STIM1, HSPA5, HLA-B, EIF2S1, INS, ATP2A1, ORAI1, CALM2,
CALM3, CALM1, TAPBP, ITPR1, SEC61A1, CACNA1S, TRDN, G6PC1, ITPR3, CASP3, QDPR, KDELR1, SYVN1, HSPA4, HYOU1, ATP11A, IGF1, CFTR, DECR1, ATP2A3, CASP4, ACP3, SLC8A1, MGAM, PPP1R15A,
LMAN1, DERL1, VCP, AMFR, CYB5A, PSEN1, BAX, RYR3, MAN1B1, RAB1A, BCAP31, STIM2, ERP29, TXN, ERAP1, JUN, H6PD, CYP2B6, HSP90AA1, FKBP1A, AKT1, ALPP, ALPG, ALPL, NT5E,
SEL1L, SLN, MTTP, SEC24B, ENGASE, POR, GOLPH3, ERO1A, SIL1, MOGS, SEC13, OS9, EDEM1, RPN1, GET3, TG, ALB, APOB, ASPH, WFS1, CAT, ERP44, TRPC1, INSIG1, POMC,
HMGCR, DPAGT1, SEC63, PYGM, PYGB, PYGL, ATF3, RTN4, UGGT1, SCAP, USH2A, ERLEC1, ERAP2, UGT1A1, CERT1, PPIB, TMBIM6, UGT1A9, PRDX4, UGT1A10, UGT1A4, UGT1A7, SEC62, UGT1A5, MAPK8,
PDIA3, BECN1, SOD2, B2M, UGT1A8, UBE2G2, MTOR, PTPN1, SERPINH1, DNAJB9, NPPA, SREBF2, CASP8, SLC35A2, CASP9, SREBF1, SELENOS, MGAT4C, ATL1, FURIN, HSD3B1, CREB3L3, UGT1A3, ACHE, SDF4,
HLA-A, PRNP, INSIG2, ORAI3, TYR, STX5, PRKN, DNAJC10, SERPINA1, ERVW-1, NPLOC4, B3GAT2, BCL2L1, CD4, KNG1, UBE2G1, DNAJB1, ENTPD5, IRS1, PSEN2, SCD, TP53, PDIA6, JPH2, PRL,
SRP54, GCG, CASP7, STX18, GUSB, PKD2, TRPC3, MCFD2, HSD11B1, MAN1A1, RPN2, ARF1, HM13, RTN1, DPM1, CYP2E1, LDLR, ATP2C1, ATP13A1, MAP3K5, VKORC1, MBTPS1, RAB2A, ATG5, EIF2AK4,
ANXA5, INSR, SEC24D, TRIB3, RHO, HSPA8, S100A1, CAV1, DOLK, SRL, NSF, SRPRA, ORMDL3, SLC37A4, UNC93B1, DDOST, OSBP, FTH1, PLA2G1B, HMOX1, DNTT, G6PC3, FTL, LMAN2, FN1,
ORAI2, CRELD2, TRAC, TF, AGR2, PDIA4, IGHV3-30, RTN3, CES1, NOS3, BSCL2, MARCHF6, PNPLA6, LEP, BCL2L11, NPC1, BCL2, PARP1, SERPINB1, TRPC6, SEC23A, PVALB, FOXM1, SYPL2, LAP3,
GSTA4, MYOC, HERPUD1, SRI, GSTA2, CSN3, CSN1S1, COMP, GSTA3, HMGA1, SELENOK, CKAP4, LMF1, IL24, GSTA1, ESR1, ITPR2, HRC, MYH6, TNF, KRAS, CALU, STING1, CREB3L4, ARSH,
MGAT5, CTSD, ERLIN2, SEC31A, CREB3L1, CAMK2G, EDEM3, CD3D, DGAT2, TRPC4, TNFRSF10B, GBA1, KTN1, SELENOF, GLB1, LAMP1, EDN1, SRC, LYZ, UGT1A6, CYTH1, CD3G, EDEM2, PPIG, BCHE,
MFN2, M6PR, AVP, CLGN, SFTPC, UFM1, LSR, MANF, CA2, ATG7, GPX4, STAT3, GPX1, JSRP1, PRKCSH, APP, NOX4, GPR37, CAMK2B, ST8SIA2, MARCHF7, PEMT, HLA-C, HLA-E, PPARG,
ACE, APOE, TMED10, FKBP10, GPX5, DGAT1, CREB3, SEC24C, BIK, TLR4, PTH, ERF, BBC3, EPHX1, FAF2, CCK, MAP1LC3B, SELENOT, JPH1, CEPT1, TBCE, TNFSF10, GHRH, IL6, SEC23B,
HLA-DMA, MIA3, GAPDH, RESP18, NCSTN, NFAT5, PTGS2, TRH, GJA1, ELOVL4, CDSN, OXGR1, TGOLN2, GNRH1, POFUT1, NOTCH1, KCNH2, ERN2, SEC16A, GNRHR, NGF, BACE1, UBE2H, RAB1B, PLP1,
LPL, ADCY2, UBL4A, AQP2, BET1, TSPO, GOSR2, SST, GPR78, GPAA1, SEC24A, EGFR, BCAP29, GLE1, ATP2B2, PROS2P, RNF139, CD79A, ALG12, HSD17B10, SRP9P1, SRP9, MSRB3, RAB6A, SEC11A,
REN, DNAJC3, HSPD1, ABCA1, PKD1, PDIA5, G6PD, HTT, IL1B, P3H1, TAP1, IRS2, CHPT1, CABP2, MAPT, CAV3, CHAC1, DAD1, PTPN11, CAST, AVPR2, SDF2L1, VWF, HRAS, KCNMA1,
CDNF, G6PC2, CS, POFUT2, CREB1, OSGEP, OBSCN, PTPA, EPM2A, FGF1, BAG6, PIGT, BNIP1, CRTAP, FOS, GCNT2, PTGS1, AGPAT2, DERL3, PEX3, CALCA, F8, CERS1, SRP14, TAP2,
PMM2, GCNT1, MPO, C1GALT1C1, UMOD, DNAJB11, TFRC, CNPY3, DMPK, EPOR, MUC2, SOAT1, LPIN1, TH, PIGC, CD1D, KCNJ11, ANK1, ULK1, PGAP1, ATP2B1, PKM, ICMT, PPBPP1, FXYD1,
GSK3B, GOT2, POMT2, KLRC3, CASR, ALG8, PLIN2, GSTM2, OPN3, FKBP2, PLEK, GCNT4, HOMER1, KCNQ1, SLC25A17, EDNRA, NPS, SI, DPM2, CDKN2A, STT3A, SAR1A, CD38, SRP68, MYBPC1,
NPTN, ZC3H12A, CYP21A2, DMD, EIF2A, ALG1, PIGH, ANK2, AGTR1, REEP1, CCND1, ERBB2, FGF2, MLEC, PISD, PNPLA2, ENTPD4, COLQ, ERO1B, ACYP2, TPO, ACYP1, STX17, CYP2D6, PMP22,
CTRC, GAB2, SELENON, HK1, UBE2S, COPE, CASP2, CHPF, SAR1B, TP53INP1, YKT6, ALG3, ATP12A, MATN3, ATP4A, AIFM1, GET4, AFP, ABCB1, SRP19, CLN8, UGT2B7, CALB1, TFDP3, SERP1,
TMBIM4, TLR9, PIK3C2A, CDS2, SPCS3, SCFD1, PIGA, CCL2, TTR, TXNIP, SHISA2, NHLRC1, CHRNA4, RTN2, ABCC8, PKLR, SLC35B1, TUSC3, HAX1, RER1, GGT1, CTSB, SMR3B, CSH1, RNASEH2A,
CD34, PCSK6, GUCY2C, ADRB1, CAPN2, MDH2, TRAM1, CDIPT, DPM3, NPR1, TXNDC5, PACS2, CISD2, BDNF, APH1A, AUP1, SIGMAR1, REEP5, PHLDA1, P2RY2, CREB3L2, DPP4, ATL3, PARP16, ELANE,
UBE2J1, GYPC, SLC33A1, CSH2, ATG16L1, CYP1A1, SCARB2, STARD4, TGFB1, ATIC, MAP2, LEMD3, YIPF5, SCARB1, CYP3A4, ORM1, FKBP8, CHERP, MRAP, MAP4, MDH1, LBR, HSPBP1, RCE1, LAMP2,
PEX16, ST6GAL1, FITM2, MPZ, TPCN2, HSD17B6, ERP27, EEA1, CYP20A1, GABRG2, ASNS, PIGL, JAK2, CTSS, KCNA4, XIAP, MYLK, RNF5, ACSL1, UGGT2, SPCS1, ATF6B, CHIA, PTPN12, LPA,
MINPP1, SELENOM, TNFRSF1A, YOD1, SLMAP, EIF2AK2, TRPC5, CYP2D7, CYP1A2, ANPEP, PIGP, F5, PTPRD, VEGFA, NUCB1, FOXO1, ETFA, OSBPL8, KCNJ2, MME, GOT1, PON2, PSENEN, FASN, NPC2,
IRAG1, IRAG2, GET1, PPARA, CLN6, SCP2, CPE, RPE65, FASLG, TSPAN16, PROS1, CD36, EIF2AK1, NNAT, TRPM8, NFE2L2, KRTCAP2, IAPP, SEC23IP, DNAJB12, TOR1A, CERS5, PTS, HFE, NFE2L3,
TLR7, XG, SNRNP27, GP2, SERPINB7, TMEM109, GRB2, FOXRED2, ATG12, A1BG, GPR162, PPM1L, ATP2C2, RAP2B, POGLUT1, SDF2, LCT, CBS, VMP1, PDILT, STS, B4GALT6, ALDH3A2, HSD17B1P1, GPAM,
PIGK, SYP, ADCY6, ARMC9, DAG1, LPO, IL2RA, PTPN2, COASY, ATG14, SURF4, UBA5, UBE2K, ARSA, SIRT1, AR, COL1A2, ALG6, ABCG8, POLR3GL, CYB5R3, SPTLC1, ALG14, GALNT12, ARF3,
SQSTM1, ABCG5, DNM1L, VIL1, TTN, EIF4EBP1, SAMD8, NLGN3, MBOAT2, STC2, EPHX2, ZNF787, CRELD1, UGCG, PDIA2, THY1, TBK1, GJB1, CARD17P, ADRB2, GAST, B4GALNT1, FKBP7, WSB1, ARV1,
SUMF1, CALR3, F2, TM7SF2, TAMALIN, BST2, TRPV1, PPP3R1, CNR1, ENO2, PTEN, POMT1, GNL1, HSPA1A, APOA1, FKRP, CYP19A1, LGALS1, DIABLO, PLA2G4A, SORD, APAF1, S100A13, CERS6, ATP2B4,
MAN2A1, RABAC1, PPP1R1A, AGPAT1, PCYT1B, PIK3C3, CTRL, GRIN2A, ITPKB, CTSE, ALG5, HAMP, SVIP, GPI, FBXO6, ZW10, SLC2A1, PCSK9, CEBPB, CYP17A1, PLIN3, NOS2, ACAN, IDH2, IL2,
GPAT4, GPAT3, CAMLG, DYSF, PHTF1, PCYT2, CAV2, SMPD2, HSD17B12, ORMDL1, DUOX2, DHFR, TNNT1, DKK3, LUM, FRS2, FADS2, SAMM50, TPCN1, TMX4, PMEL, GSR, PPP1CA, LPCAT4, KLHL14,
CXCL8, CD81, GGCX, PRF1, CTSW, SPTLC2, ERGIC2, HMGB1, CD68, CHGA, UFC1, OGT, TYRO3, BAG1, PLCG1, TLR3, SLC2A2, DDRGK1, IER3IP1, ATP13A2, TAC1, NDUFAB1, CP, GRP, ATP8B1,
ADIPOR2, TBC1D20, PTDSS2, ANKS4B, GRM1, CHGB, RIGI, BGLAP, HIF1A, ITGA2, KIF5B, ABCG2, GIMAP5, HDAC9, RNASE1, MRAP2, GPER1, NPPB, TMX3, STAT1, STAR, COL2A1, PTDSS1, COPB1, ZFYVE1,
MSRB2, MGST1, BORA, CD80, FLAD1, PCSK7, PLIN1, ACSL3, PPP1R15B, GPX7, UBE2J2, ALG9, NPY, UBQLN4, MB, KCNA5, DIO1, DHCR24, NCK1, TPM1, ATXN2, PCNA, CYP7A1, TPP2, GZMM,
SQLE, LIPG, CDC50B, SCG5, FKBP14, PDX1, TRPV4, RAB10, KDELR3, CABIN1, MFN1, EGR1, DNAJC12, TIMM23, TMEM38A, CA4, FABP4, CD44, HLA-G, FITM1, FRY, CTSL, MPPE1, AGT, DCTN1,
ACP2, HSF4, ANXA4, HSF1, YIF1A, DCTN2, CA1, PITPNM1, SCN5A, GOSR1, STARD5, IFNAR1, GOLGA5, ELK3, KEAP1, FADD, PEX1, PGRMC1, ANXA6, BEST3, NGLY1, SLC37A1, GRIA1, SLC35A1, ALG13,
PMVK, LALBA, KARS1, PRDX6, KCNQ2, MYO5A, HSD11B2, CTSC, HSPH1, MAN2C1, TNPO3, CNGB3, CLN3, ARSG, ACTG1, TRAP1, DHDDS, EBP, ISYNA1, CD79B, ALYREF, GGT2P, MAN2B1, GHRL, PPIF,
LPCAT1, HSP90AB1, LEPR, BCR, UBAC2, CGB5, CGB7, STX1A, KCNE1, PIGM, BEST1, TFG, BHMT, PDGFB, ATP7A, BFAR, NTS, SCD5, AKR1B1, LPCAT2, SEC31B, AGA, ASPNAT, DNAJB14, GADD45A,
PRDX5, GYPE, IRF3, HMBS, CGB3, AQP4, KCNC1, VAMP3, NPEPPS, CGB8, ICAM1, LPCAT3, ADGRL1, SERPINA4, HPX, CELSR3, CPT1A, DDHD2, TNFSF13B, COPB2, SLC39A7, UBA1, GGH, IGF1R, MC2R,
SERPINB6, NAPA, PPP1R12A, ARF6, AQP11, NIT1, SEC16B, RPS6KB1, SLC27A4, SEC22C, FKTN, USP20, F10, GAB3, CDH1, CAPN10, TAPBPL, LNPEP, ZNF80, TTC39A, TGM2, SLC39A13, DUOXA2, VAPA, DNM2,
ITPKC, CLCN5, FCER1A, FUT1, RAB18, KCNK12, FBRS, L1CAM, FDFT1, PFKM, TNNI3, SHC3, MMP2, MCL1, LRP2, SCAPER, CACNA1C, KLRK1, DUOX1, PGR, ATG9A, TRPM4, KCNA1, SHD, TSHB,
IGF2, PTPN3, DHRS7, SP1, HSPA1B, IMPA2, HTR3A, ADIPOR1, PPT1, CLU, NPHS1, DBI, BIRC3, KDELR2, TYRP1, TSPAN15, GABRA1, CTSA, TSKU, NOX1, CBLN3, PPP2CA, EXT1, RAC2, DERA,
MON1A, CERS4, PIEZO1, VRK2, EDA, RUNX2, TMEM147, SACS, HEXB, BSG, ATP2B3, GDF15, SLC37A2, HTRA1, EVA1A, ANO1, ABCB9, CNIH1, UBIAD1, B3GALT4, RIC3, CASP6, CSRP3, ACTB, NQO1,
SRD5A3, FKBP11, TBL2, DERL2, MYD88, ABCA3, IL10, ANKRD13C, SLC35C1, ADRA2A, STX6, SMPD4, ABCG1, LIPE, EEF2, TLR2, DDIT4, KCNK13, SLC1A5, TARDBP, ZFYVE27, FAH, IGLL1, DNAJC1, CHAT,
OSBPL3, PIK3CG, DHRS7C, ATF5, MSMB, GRIN2B, SH2D3C, NCLN, PPP3CA, CD247, NGFR, QSOX1, IL3, PTGIS, GLTP, FGF21, SFTPA2, PPP1R14A, SKP1, MTDH, DSPP, PER1, TMPRSS15, FGFR3, SLC8B1,
RAF1, MMUT, OPCML, VDAC1, HP, TOR1AIP2, TM2D1, MUC5B, UFSP2, GFER, CSTB, PDZD2, SEC22A, MIA2, TMT1A, AGL, MAPK1, GLA, SLC10A1, VCL, GP9, LRPAP1, PCYT1A, TLR8, SPTLC3,
ACAT1, BRI3BP, STX2, PEX6, TREX1, RHBDD2, ZFYVE26, COL8A2, GPX8, PLA2G6, SSR2, SLITRK1, PCLAF, BMP2, NACA, PSMC4, HSPA9, PAM, TPM3, PCSK1, PHF20, ORMDL2, RBSN, NRM, NOS1,
ESR2, HDLBP, MYEF2, ATXN3, PPIA, ITGB3, SOD1, SPHK1, RET, DNAJC14, EMD, PSMG1, CNGA3, HPR, CHST6, ATP7B, GLG1, USP19, KCNJ9, GLP1R, PDE3B, ITGA2B, CTSZ, GNPAT, CMAS,
REEP4, COLEC12, CCND3, GHR, ACOX1, S100B, SRP72, NFE2L1, MEF2C, EIF4E, MX1, MEP1A, IDE, CYP4F2, TPT1, MAPK3, PLAT, RDH5, CLIC2, WIPI1, RCN1, HADH, RIPK4, OTC, BIRC2,
RAC3, SLC6A4, BLMH, B3GAT1, UPK1A, PEX14, RNASEL, RAC1, SPHK2, TNNT2, CAMKK2, SCGB1A1, PSMD4, ERG28, RS1, UGDH, MYOG, ESYT2, ARIH2, CLCC1, FCER1G, MBP, GZMA, SPAST, CD63,
TIMM44, CALHM1, NFATC1, LRRC8C, ADCYAP1, ELN, NR3C1, SPPL3, CYP2A6, FDX1, ANXA2, RHBDL3, DBH, ENDOG, ZMPSTE24, GBA2, MMP9, TDO2, SP6, YY1, NRBP1, OSBPL5, HEXA, PANX3, NOTCH4,
CSK, RCC2, CRAT, MAPK9, MAVS, ADM, MEP1B, MSMO1, ADRA2B, BSND, PIGB, ABCB10, INF2, GDNF, PPP1CB, AADAC, AHRR, KIF1C, MGP, GRIK1, TXNDC12, UBXN4, REEP2, DSC3, SLC37A3,
SMC5, RPS6, RGN, ITPKA, CAND2, GATA6, STK11, MOGAT2, CANT1, PLTP, LY96, KDSR, RAB8A, PIGW, GATA4, UPK2, OSTC, CD86, ESYT1, LNP1, RAB2B, COL1A1, PPP1CC, HTRA2, GTF2I,
VIP, MLXIPL, MYL2, NELL2, MET, IDH1, RHBDF1, PRDX1, KCNA2, ATP6V0A1, PPP6C, DLL1, PPP3CC, CYB5R5, SOCS3, SCYL1, PSMB6, GUCY2F, FANCD2, RCAN1, CYBA, ERGIC1, SSPN, C6orf120, RNF133,
TRPV6, ARHGAP32, PEX19, LMAN2L, CREBRF, TMEM119, PHEX, CYP46A1, RCN2, ZHX2, PPP5C, UGP2, NDRG1, EPB41L1, HLA-DRB1, PPP2CB, ABCB11, GCK, TMED7, FLOT1, SORT1, CDK5RAP3, PI3, IMMT, FAAH,
PLCZ1, DDHD1, TST, KCNJ3, NR3C2, HLA-DPB1, HTR3B, NOTCH3, WBP11, GP5, HHAT, CD74, FCGRT, ABCG4, SHC2, CIDEB, CYP2C8, SMPD1, CD19, NTM, MACO1, EFEMP1, PLA2G4C, C1RL, TRPV2,
DOK1, SNHG32, TMCC1, CABP5, CLSTN1, TARS1, CABP4, GJA8, SGSH, SMCP, BTC, FBXW10B, HSD17B3, NSMCE2, FGFR4, IRS4, PPFIA4, SLC35G1, SMC6, SRPX, PPFIA2, COA8, SMC2, PLPPR4, ISOC1,
TIMM17A, PPP1R3A, TIMM22, TAF2, HEXD, FBXW10, FGF20, CHRDL1, MTMR14, PAM16, TRAM2, SPRY4, SHC1, PLB1, C3orf18, PTGR1, DAGLA, LHFPL5, DNAJC19, GPR137B, THBS3, MAOB, BPIFB3, SMC3, NOMO1,
TMCC2, RBM28, AMELX, CRK, AMELY, DOK2, PLLP, PDE4A, ACSS3, PRAC1, GAB1, CYP11B2, DGKB, CELA1, CACNA2D1, CLEC17A, CGA, FMN1, CELA3B, CAPN3, MATN1, GPR45, PEX11B, NRAS, LSM5,
STAU1, RPL23, CA5B, PSG5, MTM1, CYP11A1, FSHB, ACTC1, SLCO4C1, LCMT2, IGLV2-8, FMOD, PPY, VAMP5, PRKRA, JPH3, CACNB1, SLC2A8, ASPM, YRDC, TNC, GFAP, EFS, DOK5, SLC2A12,
KPNA4, PARP15, KAT2B, CD22, CYBB, CHURC1, NPPC, DEFB104B, AFG2A, HOOK3, CACNA1H, CD7, PNMT, NUDT3, SCNN1D, MAPK1IP1L, DHRS4, MCAT, CDK20, GH1, PMM1, ACSS1, SERPINB8, PENK, LMNA,
RRAS, PLCB3, ZFPM1, CACNG1, GPHA2, PFKFB1, SOS1, REG3A, LRRC10, THRSP, HAND1, VCAM1, PRKACA, CACNA1G, LHPP, DOK4, PARP9, MIR181C, AACS, CCDC34, CD37, BIN1, JMJD6, GOT1L1, TNMD,
HAS1, TTC34, MYH11, MYF6, IRX5, CTSK, CBLIF, EPYC, CALD1, CUTA, PHF12, CDON, ESX1, FSD1, EXOC5, IGKV1D-42, SLC6A7, NEDD9, ANK3, ENO3, TRIM10, PRTN3, ST3GAL4, IL31RA, CSN2,
RRAS2, TRIM26
